Phenotype: Bilateral perisylvian polymicrogyria
Species: Homo sapiens
Database: Human Phenotype Ontology gene annotations
Description: A type of perisylvian polymicrogyria that affects both sides of the brain.
Identifier: HP:0032407
Parent terms: is a Perisylvian polymicrogyria; is a Bilateral polymicrogyria

Genes with this phenotype in their diseases (4):
- ADGRG1 (adhesion G protein-coupled receptor G1): Bilateral perisylvian polymicrogyria (ORPHA:98889, very frequent)
- PI4KA (phosphatidylinositol 4-kinase alpha): Bilateral perisylvian polymicrogyria (ORPHA:98889, very frequent)
- SRPX2 (sushi repeat containing protein X-linked 2): Bilateral perisylvian polymicrogyria (ORPHA:98889, very frequent); rolandic epilepsy, impaired intellectual development, and speech dyspraxia, X-linked (OMIM:300643)
- TCP1 (t-complex 1): intellectual developmental disorder with polymicrogyria and seizures (OMIM:621021, 1/1)

Genes in whose patients this phenotype was looked for and not seen (1):
- MYCN (MYCN proto-oncogene, bHLH transcription factor): Megalencephaly-Polydactyly Syndrome (OMIM:620748, 0/3)
